# tuberculoid leprosy

Organism: Homo sapiens
Source: Alliance of Genome Resources disease annotations
Evidence codes: IAGP association of genotype and phenotype; IEP expression pattern

A leprosy that results in one erythematous large plaque with well-defined borders that are elevated and that slope down into an atrophic center.

Associated genes (2):
- IL17A (interleukin 17A): marker, IEP PMID:28875310
- TAP2 (transporter 2, ATP binding cassette subfamily B member): implicated, IAGP PMID:9062973

Identifier: DOID:1025
Synonyms: macular leprosies; Macular Leprosy; Neural Leprosies; Neural Leprosy; smooth leprosy; tuberculoid leprosies
Parent terms: is a Paucibacillary Leprosy
